Set: H3K4me1_Adipose Nuclei
Species: Homo sapiens
Database: Harmonizome dataset Roadmap Epigenomics Histone Modification Site Profiles
Set type: histone modification site profile
Association: gene-histone modification site profile associations by modification of histone near gene in cell or tissue
Measurement: histone DNA-binding by ChIP-seq

Genes (1449):
AAGAB AARSD1 AASDHPPT ABCA7 ABCA9 ABCB7 ABCD2 ABCD3 ABHD14A ABHD14A-ACY1 ABHD14B ABHD17B ABHD5 ABITRAM ABR ACAD9 ACE ACER3 ACO2 ACOT13 ACSF2 ACSS2 ACTA2 ACTL10 ACTN1
ACVR1 ADAM12 ADAM9 ADAMTS1 ADAMTS6 ADCY4 ADGRA3 ADH5 ADK ADPGK AEBP1 AFAP1 AGGF1 AGPAT1 AHCYL2 AHSA1 AIMP1 AKAP7 AKT1S1 ALDH18A1 ALDH1B1 ALDH3A2 ALG1 ALG8 ALKBH3
ALPL AMER2 AMMECR1L AMZ2P1 ANAPC13 ANAPC15 ANAPC2 ANAPC4 ANKIB1 ANKRA2 ANKRD49 ANKS1B ANO8 AP2B1 AP3M1 AP3S1 AP4B1 AP4S1 AP5S1 AP5Z1 APLF AQP3 AQP6 ARAP3 ARFGAP1
ARFRP1 ARHGAP23 ARHGAP5-AS1 ARHGEF37 ARHGEF6 ARID3B ARID4A ARL16 ARL6IP1 ARL6IP6 ARMC1 ARMC10 ARMC6 ARRDC1-AS1 ARSB ARSI ARSJ ASCC1 ASL ASMT ASXL2 ATAD2 ATAD5 ATF6B ATG12
ATG16L2 ATG2A ATG2B ATG3 ATG4B ATG4C ATM ATP5MC2 ATP5MK ATP6V0B ATP6V1D ATP6V1E2 ATP6V1H ATPAF1 ATR ATXN2L AVEN B9D1 BAP1 BBS1 BBS12 BBS5 BCCIP BCDIN3D BCKDHA
BCL7B BET1 BFAR BICRAL BIN3 BLMH BLOC1S2 BLTP2 BLTP3A BMAL2 BNIP3L BOLA3 BOLA3-DT BORA BORCS8 BORCS8-MEF2B BPGM BRF1 BRIX1 BTBD7 BTN2A1 BTRC BUB3 C10orf95 C11orf24
C12orf43 C16orf86 C17orf75 C18ORF21 C18orf63 C19orf47 C19orf48P C1orf122 C1QBP C1R C4orf33 C4orf46 C4orf51 C5orf24 C6orf120 C8orf44 C8orf44-SGK3 C9orf43 C9orf85 CA2 CALM2 CALU CAPN1 CAPN15 CAPNS2
CAPRIN2 CAPZA1 CARD19 CARMIL1 CASTOR1 CCDC102B CCDC134 CCDC141 CCDC163 CCDC191 CCDC6 CCDC88C CCDC89 CCL14 CCN2 CCND3 CCNG1 CCNL2 CD1D CD2BP2 CDA CDC123 CDC16 CDC25A CDC26
CDC7 CDCA3 CDCA4 CDCP2 CDK15 CDK19 CDK3 CDV3 CENATAC CENPO CENPP CENPS CENPS-CORT CEP104 CEP131 CEP135 CEP19 CEP350 CETN3 CETN4P CFAP276 CFAP90 CFAP97 CHD4 CHD8
CHMP1B CIAPIN1 CIBAR1 CIBAR1-DT CIDECP1 CIMAP1C CIMIP2B CIMIP6 CINP CKAP2 CLCN6 CLEC3B CLHC1 CLIP1 CLIP2 CLP1 CMAHP CMC1 CMSS1 CMTM6 CNOT10 CNPPD1 COA4 COASY COG7
COG8 COL19A1 COMMD2 COMMD4 COPB2 COPE COQ10B COQ2 COQ9 COX11 COX5B CPNE8 CPVL CRACR2A CREB3 CREB3L4 CROT CRPPA CRYBB2P1 CRYZ CSF1R CSRNP2 CTC1 CTCF CTDSP1
CTH CTNNBIP1 CTNS CTSK CTSL CTTNBP2NL CTU1 CXCL16 CXCL2 CYB5R1 CZIB DAPK2 DAPK3 DARS1 DCBLD2 DCLRE1B DCLRE1C DCUN1D1 DCUN1D5 DDC DDIT3 DDN DDX49 DDX54 DDX60L
DEK DESI1 DFFB DGKG DHRS12 DHRS13 DHX38 DHX40 DHX57 DHX8 DIP2A DIS3 DIS3L DKK2 DMAC2 DMAC2L DMAP1 DMWD DNAH1 DNAI2 DNAJA2 DNAJA3 DNAJC17 DNAJC19 DNAJC5B
DNAL1 DNMBP-AS1 DPM1 DPP9 DSCC1 DSCR9 DSN1 DTNBP1 DTYMK DUSP1 DUSP16 DXO DYNC2LI1 DYNLL1 DYNLRB1 DYNLT2 DYNLT4 DYNLT5 DYSF DZIP1L E2F2 E2F3 EBAG9 ECD EDEM2
EEF1AKMT3 EFCAB7 EFNA4 EHMT1 EID2 EIF1AX EIF2AK2 EIF2B1 EIF2B2 EIF2B5 EIF2S1 EIF2S3 EIF3F EIF3I EIF3K EIF3L EIF4ENIF1 ELP1 ELP4 EMC3 EMC7 EMD EMP3 EMSY ENGASE
ENKD1 ENTR1 ENY2 EPB41L2 EPB41L4A-AS1 EPB41L5 EPM2A EPSTI1 ERBIN ERC1 ERCC8 ERGIC2 ERGIC3 ERMAP ERMARD ERP29 ESF1 ESYT3 ETF1 ETFDH ETHE1 EVA1C EXOC1 EXOSC1 EXOSC5
EXOSC8 FAHD2A FAM117A FAM149B1 FAM168A FAM219A FAM50B FAM76A FAM91A1 FANCD2 FANCI FANCL FANCM FASTKD2 FBXL13 FBXL5 FBXL7 FBXL8 FBXL9P FBXO30 FBXO42 FCER2 FDXR FECH FEN1
FERRY3 FGF1 FGF9 FGFR1OP2 FIBIN FLJ30679 FLJ36000 FLJ36777 FNDC4 FNTB FOS FOXRED1 FPGS FXYD1 FYTTD1 GABRP GANAB GAS5 GATC GBA1LP GBF1 GBP4 GCA GDAP1 GDAP2
GEMIN7 GEN1 GFER GFM1 GGA1 GGT5 GHDC GID4 GLI1 GLIPR1L2 GLIS3 GLRX5 GLT8D1 GMDS GMPPB GMPR GNB1L GNG10 GNPNAT1 GNPTG GNRHR2 GOLM2 GPAT3 GPATCH11 GPATCH3
GPBAR1 GPBP1L1 GPLD1 GPR161 GPR35 GPS1 GRIA4 GRK6 GRPEL1 GRWD1 GSTCD GTF2F1 GTF2F2 GTF2H3 GTPBP3 GTPBP4 GTSE1 GTSE1-DT GXYLT1 GYG1 H2AC16 H2AC20 H2AZ2 H2BC10 H2BC21
H2BC5 HACL2 HAUS2 HAUS3 HAUS6 HCCS HCG11 HDAC10 HDAC3 HDDC3 HDHD2 HDHD5-AS1 HEATR6 HECTD1 HECTD4 HEMK1 HEXA-AS1 HEXIM1 HGS HIGD2A HIVEP3 HMGA2 HMGB2 HMGN4 HMOX1
HOXA9 HPX HSBP1 HSCB HSPA2 HSPE1 HSPE1-MOB4 HYAL2 HYI IARS1 ICAM2 ICAM4 ICE1 ID2 IDE IDUA IFI16 IFI30 IFITM2 IFT57 IFT80 IFTAP IGSF21 IL13RA1 IL1RAP
IL32 IL4I1 IL7 ILK IMPDH2 ING3 INKA2 INO80 INPP5A INPP5B INPP5F INTS12 INTS13 INTS14 INTS6 IPO9 IQCH IQGAP2 IRAK4 IRGQ ITGB3BP ITPA ITPR1 JAM2 JAML
KATNB1 KBTBD3 KCNH4 KCP KCTD13 KCTD18 KCTD2 KCTD20 KCTD8 KDM8 KDSR KHDRBS3 KIAA0319L KIAA1328 KIF19 KLF11 KLHDC3 KLHL25 KLHL35 KREMEN1 KRIT1 KRT80 KRTAP12-3 L2HGDH L3MBTL2
LARGE1 LDB3 LEPROTL1 LETMD1 LGALS17A LGALSL LIG3 LINC00426 LINC00486 LINC00619 LINC01550 LINC01565 LINC03042 LIPG LNP1 LOC100129345 LOC100130899 LOC100132356 LOC100287042 LOC100287944 LOC100288846 LOC100289361 LOC100507250 LOC100507346 LOC100507564
LOC100507577 LOC100652768 LOC148413 LOC153684 LOC284865 LOC286083 LOC340074 LOC554206 LOC645434 LOC653486 LOC91450 LOXL2 LOXL4 LRRC34 LRRC40 LRRC49 LRRC57 LRRFIP2 LRRN4CL LRRTM2 LTBP3 LTN1 LYRM9 LYSET LYSMD1
LZTFL1 MAGEF1 MAGEH1 MAGOH MAGOHB MAIP1 MALT1 MAML1 MAN1A2 MAP3K12 MAPKAPK5 MAPKAPK5-AS1 MARCHF2 MARCHF9 MARK3 MAST2 MASTL MATCAP2 MATN2 MBD5 MCEE MCM3 MCM8 MCMBP MCRIP1
MCRS1 MDH1B MEA1 MED14 MED31 MEOX2 METAP1D METTL17 METTL25 MFAP4 MFN1 MFNG MFSD2A MGAT1 MIA3 MICAL1 MICAL2 MICALL2 MIF4GD MIGA2 MIMS1 MIR1248 MIR125A MIR1284 MIR1292
MIR152 MIR1539 MIR22HG MIR26A1 MIR3064 MIR345 MIR3656 MIR3714 MIR4657 MIR611 MKLN1 MKS1 MMAB MOAP1 MOGAT1 MON1B MORN2 MPC2 MPHOSPH10 MPND MPP3 MPV17 MPV17L2 MPZL1 MRE11
MRPL12 MRPL34 MRPL37 MRPL39 MRPL49 MRPL50 MRPL51 MRPL58 MRPS12 MRPS16 MRPS7 MSANTD2 MT1E MTA3 MTCH2 MTERF2 MTFP1 MTG2 MTHFD2L MTHFR MTHFS MTHFSD MTMR6 MTRFR MVB12A
MVK MYCBP MYG1 MYO1G MYO7A MZT1 NAA15 NACC1 NANP NAPRT NARF NARS2 NAT10 NAV2-AS4 NAXD NBPF1 NCDN NCK2 NDUFA12 NDUFAF2 NDUFAF3 NDUFAF5 NDUFAF8 NDUFB11 NDUFB9
NDUFV1 NECAP1 NECTIN3 NEGR1 NELFB NEMP1 NEURL2 NFYC NGDN NGRN NHLRC2 NHLRC3 NINJ2 NIPAL2 NIPAL3 NKIRAS1 NLRP1 NME6 NMI NMT2 NNT NOC3L NOL8 NOL9 NOLC1
NOP16 NOP2 NOS1AP NPAT NPHP3 NPHP3-ACAD11 NPHP3-AS1 NPY1R NR4A2 NR4A3 NSMAF NSMCE2 NSUN2 NT5C2 NT5DC2 NTHL1 NTRK1 NUCB2 NUDCD1 NUDT5 NUF2 NUMBL NUP107 NUP133 NUP88
NUS1 OAS1 OIP5-AS1 OLFML3 ORC1 ORC2 ORC4 ORMDL1 OSBPL1A OSBPL3 OTUD6B OXCT1 OXR1 P2RX6 PAAF1 PABPC4L PACS1 PACSIN3 PAN2 PARD3B PARP16 PARP2 PATL1 PCBD1 PCBP1
PCDH17 PCDH7 PCNA-AS1 PCNP PCSK7 PDCD11 PDCD2 PDCD6 PDCD6IP PDHB PDRG1 PEBP4 PEG10 PEX1 PEX16 PEX26 PHC1 PHF14 PHF7 PHKG1 PHYKPL PIGX PILRA PIP4K2B PITHD1
PITPNC1 PJA2 PLA1A PLA2R1 PLAC9 PLAGL1 PLD3 PLEKHA1 PLOD2 PMM2 PMS1 PMS2P4 PNPLA3 PODNL1 PODXL2 POLA2 POLD1 POLDIP2 POLE3 POLR1H POMP POP7 PPARGC1A PPCS PPFIBP1
PPFIBP2 PPHLN1 PPIB PPIF PPIH PPP1R15B PPP2R3C PPP2R5D PPWD1 PRDX2 PRKAG3 PRKD1 PRKG1 PRKRIP1 PRMT5 PRORP PROS1 PROSER1 PRPF31 PRPF38A PRPF4 PRR12 PRR15 PRR5 PRRC1
PRRT1 PRTG PSMA1 PSMA3-AS1 PSMA4 PSMB3 PSMB5 PSMC2 PSMC3IP PSMC4 PSMC5 PSMD11 PSMD13 PSMD3 PSMG3 PTDSS1 PTGR2 PTPN18 PTRHD1 PUS7L PWP1 PXT1 QARS QNG1 QRFP
QSOX1 QTMAN QTRT2 R3HDM1 RAB22A RAB3A RAB3C RAB40B RAB40C RAB4B RAB4B-EGLN2 RAD1 RAD51AP1 RALBP1 RAMAC RAP1GDS1 RAPGEF2 RARB RASA1 RASL11A RBBP5 RBFA RBFOX2 RBL1 RBM10
RBM17 RBM48 RBMS2 RBSN RCE1 RECQL5 REV3L REX1BD RFNG RFX3 RFX5 RFXANK RGMA RGS5 RHEBL1 RIC1 RIOK2 RIOK3 RMP64 RNF214 RNF5P1 RNMT RNPC3 RNPEPL1 RNU4ATAC
ROBO3 ROR1 RPA2 RPAIN RPL22 RPL24 RPP25L RPP30 RPPH1 RPS13 RPS15 RPS25 RPS27A RPS6KA5 RPUSD4 RRM2 RRP12 RRP8 RSAD2 RTF2 RTL10 RUBCN RUBCNL RUNDC1 RUNX1
RUSC2 S100A14 S100B SAMD12 SAMD9 SAMD9L SAMTOR SAP30BP SARM1 SARS2 SART3 SCAF4 SCAMP3 SCAND1 SCGB1C1 SCLT1 SCYL1 SEC11A SEC22C SEC23B SEC24C SECISBP2 SELENOI SELENOS SERP1
SERTAD1 SESN3 SETD5 SF3B5 SFSWAP SFXN1 SGCE SGO1 SH2B3 SH3BGR SHBG SHC3 SHMT2 SHOX2 SHPK SIRAL1 SIRT3 SLAMF1 SLAMF8 SLBP SLC16A1 SLC16A4 SLC22A11 SLC22A4 SLC25A12
SLC25A25 SLC25A28 SLC26A2 SLC2A13 SLC2A4 SLC30A6 SLC30A7 SLC35A5 SLC35G2 SLC36A2 SLC38A6 SLC39A1 SLC3A2 SLC43A3 SLC44A1 SLC71A1 SLC75A1 SLC9A8 SLEAR SLU7 SMAP2 SMARCE1 SMC2 SMC4 SMC6
SMDT1 SMIM11 SMIM15 SMIM5 SMO SNAP23 SNCAIP SNHG1 SNHG10 SNIP1 SNORA26 SNORA52 SNORA61 SNORA68 SNORA7A SNORA81 SNORD105 SNORD139 SNORD17 SNORD25 SNORD32A SNORD33 SNORD42A SNORD45A SNORD46
SNORD4A SNORD50A SNORD52 SNORD59A SNORD60 SNORD68 SNORD74 SNRPE SNTB1 SNX17 SNX24 SNX32 SOCS4 SOCS5 SOX5 SPACA6 SPCS1 SPHK1 SPICE1 SPINDOC SPTY2D1 SRBD1 SRCAP SRD5A1 SRFBP1
SRGAP1 SRGAP3 SRP14 SRSF11 SRSF9 SSBP1 SSNA1 SSRP1 ST14 ST3GAL5 ST7-AS1 ST7-OT4 STAG3L4 STAMBP STARD10 STK11IP STOML1 STOML2 STRADA STX18 STX2 STXBP1 STXBP4 SUB1 SUDS3
SUGP2 SUOX SVBP SYAP1 SYCE3 SYNC SYS1 SYS1-DBNDD2 SZRD1 TACR1 TADA1 TAF1A TAF5L TAF6L TANK TAPBPL TASP1 TATDN1 TAX1BP3 TBC1D17 TBCC TBCEL TBKBP1 TCF12 TCP11L2
TDP1 TDP2 TECPR1 TECPR2 TELO2 TEP1 TEPSIN TESK1 TEX19 TFAM TFB1M TFPT THAP1 THAP10 THAP3 THAP7 THAP7-AS1 THBS1 THOC1 TICAM2 TIMM13 TIMM29 TIMM44 TLN1 TLR5
TM2D2 TMC4 TMCO4 TMCO6 TMED4 TMEM101 TMEM116 TMEM119 TMEM126B TMEM128 TMEM139 TMEM140 TMEM161B TMEM18 TMEM219 TMEM234 TMEM256 TMEM256-PLSCR3 TMEM258 TMEM263 TMEM41A TMEM79 TMEM97 TMX3 TNFAIP1
TNFAIP2 TNFSF4 TNIK TNKS2 TOM1L2 TOMM5 TOMM70 TOP1MT TOR2A TP53 TP53TG1 TPGS2 TPMT TPPP3 TPR TRADD TRAF3 TRAPPC13 TRAPPC4 TRIAP1 TRIM23 TRIM24 TRIM7 TRMT10B TRMT11
TRMT5 TRMT6 TRMT61A TRMU TRPC4 TRPM2 TSACC TSC2 TSFM TSG101 TSR3 TTC1 TTC14 TTC21B TTC23 TTC36 TTC4 TTI2 TUBGCP3 TUFT1 TXLNB TXN2 TXNDC9 TXNL4B TYK2
TYW3 TYW5 U2SURP UBAP2 UBE2A UBE2D4 UBE2E2 UBE2M UBE2S UBL5 UBL7 UBTD2 UBXN11 UCK2 UCKL1-AS1 UEVLD ULBP1 ULK4 UNC5C URGCP UROS USF1 USF3 USP2 USP46
USP49 UTP15 VAX2 VCPIP1 VEZT VIPAS39 VMA12 VPS18 VPS28 VPS45 VPS4A VRK3 VSNL1 VWA8 WASF2 WASHC5 WDFY3 WDFY3-AS2 WDHD1 WDPCP WDR19 WDR27 WDR3 WDR5 WIPI1
XIAP XKR8 XRCC1 XRCC6 XRN1 YIPF2 YJU2 YME1L1 ZBTB20 ZBTB39 ZBTB48 ZBTB6 ZC3H18 ZC3HAV1L ZCCHC9 ZCRB1 ZDHHC16 ZFAND2A ZFAND2B ZFAND6 ZFP28 ZFP3 ZFP36 ZFYVE26 ZFYVE9
ZGPAT ZIC1 ZKSCAN2 ZKSCAN4 ZMYND15 ZNF141 ZNF155 ZNF181 ZNF189 ZNF202 ZNF204P ZNF226 ZNF230 ZNF235 ZNF248 ZNF251 ZNF252P ZNF252P-AS1 ZNF26 ZNF260 ZNF263 ZNF271P ZNF284 ZNF302 ZNF37BP
ZNF420 ZNF438 ZNF441 ZNF444 ZNF446 ZNF45 ZNF454 ZNF471 ZNF473 ZNF496 ZNF524 ZNF527 ZNF532 ZNF546 ZNF565 ZNF568 ZNF573 ZNF576 ZNF579 ZNF583 ZNF584 ZNF594 ZNF599 ZNF614 ZNF615
ZNF616 ZNF624 ZNF646 ZNF663P ZNF667 ZNF668 ZNF669 ZNF670 ZNF670-ZNF695 ZNF691 ZNF692 ZNF763 ZNF765 ZNF8 ZNF816 ZNF816-ZNF321P ZNF829 ZNF850 ZNF875 ZRANB2 ZSCAN29 ZSCAN30 ZSWIM1 ZZZ3
